L-aspartate biosynthetic process
Sus scrofa, Gene Ontology annotations

The chemical reactions and pathways resulting in the formation of aspartate, the anion derived from aspartic acid, 2-aminobutanedioic acid.

Identifier: GO:0006532
Synonyms: aspartate anabolism; aspartate biosynthesis; aspartate formation; aspartate synthesis
Parent terms: is a aspartate metabolic process; is a aspartate family amino acid biosynthetic process; is a dicarboxylic acid biosynthetic process
Aspect: biological process
Evidence codes: IBA biological aspect of ancestor; IEA electronic annotation

Genes annotated directly (3):
- ASPA (aspartoacylase): involved in, IEA
- GOT1L1 (glutamic-oxaloacetic transaminase 1 like 1): involved in, IBA
- GOT1 (glutamic-oxaloacetic transaminase 1): involved in, IBA
